# nuclease activity (GO:0004518)

Organism: Caenorhabditis elegans
Source: WormEnrichr library GO Molecular Function AutoRIF Predicted zscore
Set type: genes predicted for the term from their co-expression with genes already linked to it

Genes (200):
T23E1.2, nhr-249, bath-22, syx-18, hpo-31, mals-1, fbxa-145, Y105E8A.28, C44C10.10, F42A9.8, spt-4, skr-2, mes-3, Y39G10AR.32, bath-11, nos-1, F59C6.12, R11D1.1, EEED8.18, F52C6.4, F45G2.7, sir-2.4, fbxa-101, puf-4, W06A11.4,
F40F8.3, fbxa-95, rab-21, pole-1, fbxa-207, F39B2.5, Y57A10A.3, bath-21, fbxa-205, ddb-1, F40D4.13, F07F6.7, dom-3, Y79H2A.4, gtf-2H3, parn-1, M162.9, math-30, gro-1, gbas-1, fbxa-206, F55A11.4, bath-7, bath-35, Y71H2B.11,
B0025.4, fbxa-203, Y18D10A.30, F35H10.6, fbxa-204, heri-1, txt-7, C32H11.7, fbxa-191, F43E2.1, F10B5.2, C06E4.8, btb-3, cars-2, set-5, ftr-1, bath-34, puf-12, K09E3.2, math-31, bath-45, B0564.2, C16C8.12, nyn-1, fbxa-114,
F41B4.3, Y55D5A.2, duo-2, glod-4, F55A3.6, dsb-2, D1054.3, kin-6, bath-12, hsf-2, pid-4, T05C7.6, rod-1, mus-81, bud-31, D2096.12, ZK381.63, Y37B11A.8, taf-11.3, polq-1, F55A3.7, zim-3, mesp-1, rpap-2, bath-13,
Y50D7A.10, fbxa-197, T24A6.1, bath-14, bath-18, lin-52, htp-3, smc-5, T23D8.3, tpk-1, Y54G2A.19, C37A5.7, aap-1, C07H6.2, F45H11.8, Y37H2B.1, fbxa-107, C16C8.16, C16C8.14, C27B7.2, fbxa-212, cey-4, T07G12.8, W01A8.2, F52C6.3,
K03B4.2, bath-29, W06D11.1, apc-1, W06B4.2, Y77E11A.3, icln-1, rcq-5, Y102A5C.35, Y95D11A.3, C32D5.11, F52C6.2, Y55F3BL.4, C01A2.6, ssup-72, Y73F8A.37, Y55F3BR.10, cdc-5L, bath-2, F47B7.6, mtcu-1, zhit-2, ztf-1, ythc-2, btb-20,
C35D10.6, gly-14, Y48G1BM.8, fbxc-43, T26A5.2, glrx-22, ego-1, coh-4, rde-4, fbxa-117, F40E3.7, F57C9.4, fbxa-118, fbxa-193, T05F1.4, C46A5.6, C02B8.1, cku-70, bath-28, bath-3, F59H6.14, Y73B3A.7, Y48G1BL.5, fbxa-194, ZK632.11,
F46B6.12, dnj-15, F14D2.8, T07A5.7, cdc-6, cep-1, metl-5, Y53C10A.1, bath-24, C13G5.2, rpb-9, gldi-6, exos-3, cox-11, eelo-1, ZK688.11, msh-2, C10C6.9, F59A7.7, npp-6, fbxa-109, Y37H9A.5, mdt-28, C16A11.3, set-28
